GO term: N-methyltransferase activity
Species: Dictyostelium discoideum
Database: Gene Ontology annotations
Description: Catalysis of the transfer of a methyl group to the nitrogen atom of an acceptor molecule.
Identifier: GO:0008170
Parent terms: is a methyltransferase activity
Child terms with annotated genes: rRNA (adenine-N6,N6-)-dimethyltransferase activity (2); phosphatidyl-N-methylethanolamine N-methyltransferase activity (2); mRNA 5'-cap (guanine-N7-)-methyltransferase activity (2); phosphatidylethanolamine N-methyltransferase activity (3); rRNA (guanine-N2-)-methyltransferase activity (1); arginine N-methyltransferase activity (6); lysine N-methyltransferase activity (38); protein-L-histidine N-tele-methyltransferase activity (2); protein-glutamine N-methyltransferase activity (4); rRNA (uridine-N3-)-methyltransferase activity (2); rRNA (cytosine-N4-)-methyltransferase activity (1); protein-L-histidine N-pros-methyltransferase activity (1); tRNA (guanine(10)-N2)-methyltransferase activity (1); tRNA (guanine(26)-N2)-dimethyltransferase activity (1)
Aspect: molecular function
Evidence codes: IEA electronic annotation; ISS sequence or structural similarity

Genes annotated directly (2):
- cnrI (SET domain-containing protein): enables, IEA
- prmt1 (protein arginine methyltransferase): enables, ISS

Further genes annotated to more specific terms (61):
bopA, DDB_G0267502, DDB_G0268132, DDB_G0268252, DDB_G0268280, DDB_G0268386, DDB_G0268558, DDB_G0269826, DDB_G0270580, DDB_G0271754, DDB_G0272678, DDB_G0272708, DDB_G0273253, DDB_G0273393, DDB_G0273589, DDB_G0273591, DDB_G0275621, DDB_G0276237, DDB_G0277331, DDB_G0278427, DDB_G0278479, DDB_G0278505, DDB_G0278747, DDB_G0278829, DDB_G0279347,
DDB_G0279755, DDB_G0280123, DDB_G0280421, DDB_G0281259, DDB_G0281543, DDB_G0282393, DDB_G0282549, DDB_G0283443, DDB_G0283949, DDB_G0284343, DDB_G0284575, DDB_G0286199, DDB_G0287857, DDB_G0288227, DDB_G0288495, DDB_G0288673, DDB_G0289303, DDB_G0290183, DDB_G0291740, DDB_G0292048, DDB_G0292140, DDB_G0292454, DDB_G0293118, DDB_G0293294, DDB_G0294595,
DDB_G0294629, dimt1l, dotA, fbl, midA, pemtA, pemtB, prmt2, prmt5, set1, trmt11
